Organism: Homo sapiens
Source: ChEA3 tissue library, liver
Content: genes co-expressed with the factor in samples of this tissue

Co-expressed genes (300):
GBA1, CSPG5, CLN6, SNRPGP16, GRINA, RENBP, CAMK2N2, GPAA1, VGLL2, MESP1, TGM3, TMEM150B, SHARPIN, FN3K, TMIE, APOE, BICDL1, VEGFB, PCDHA1, THEM6, SLC39A1, ARPIN, SHISA8, GLMP, TIGD5,
PUF60, HSPB1, ELOVL3, SEPTIN3, ACSM1, B3GNT5, SLC35F6, MAPK8IP2, RDH8, AKR1B10, NUPR1, HTR3A, ABCD1, RP11-129O7.2, LAGE3, FAM222A, FOXRED2, FAM133A, GRN, ENPP6, POLR3KP2, CHCHD10, SERTM2, OPLAH, HRCT1,
COMMD4, FAM8A6P, PIGT, CRIP1P4, PACSIN1, GPX1, MTX1, CUTA, NCKIPSD, FAM50A, CDH9, THAP7, DUSP23, CTSD, RNF157, RNF187, PPY2P, C1orf35, ZSCAN31, HS1BP3, NAPRT, CAP2, CYP17A1, CCHCR1, FAM3A,
NHLRC1, DPM3, KMT2B, CNN2P1, TSNARE1, SCRIB, NFKBIL1, CCDC34, GSDMD, SLC2A5, RP11-529J17.1, DNPH1, MRPL12, RAP2CP1, COPS6, NECAB3, NPAP1P7, RPP25, GAREM2, STRA13, KRTCAP2, TCF19, TMEM106C, GPS1, HEXB,
GPR137, GPR62, SCAMP3, RTN4R, LMF2, TOP1MT, NPB, MOGAT3, NDUFS8, OR4P1P, PXMP4, ALG12, NELFE, RBM42, RP11-736N17.11, PARP10, MIF, PYCR3, CYC1, MAEL, RAB5C, LRP3, TMUB1, GLI4, ITPK1,
ZFPL1, GHDC, SF3B4, CTSA, OGG1, COX8A, ZNF696, MAF1, ZBTB7B, RNF126P1, WDR13, CSTB, KPNA7, MTNR1B, CPLX1, RAC3, PMVK, TRIM47, KLHDC3, PSMD4, BNIP3P36, VPS25, SAC3D1, C22orf46P, RPSAP33,
ENTREP3, OR7E41P, ERICH5, TUBBP9, VPS28, UBL7, HGH1, ZNF219, SNTA1, ZNF687, CSNK2B, BCL2L2-PABPN1, SLC28A2, COX6A1, CENPB, MAPK12, IDH3G, MYMK, ZNF672, S100A8, RP11-133N21.12, MEA1, AC003973.1, SACK1H, NRBP2,
RP11-350E12.4, UQCRC1, GPR158, NRM, EPHX1, BRI3, RRAGD, ACOT8, RP11-550A9.1, CLPTM1, EXOSC4, FBXO27, IMPDH1P6, PYGO2, CHADL, FAM53A, AC007325.4, RHBDL3, POLR2L, DUS1L, MYH14, MRPS11, SCLY, C6orf136, RBCK1,
CEP131, HDAC11, KLHL22, NAXE, ZNF775, ASB16, SNRPD3, PFDN2, TMEM115, DDRGK1, LYSET, LGALS2, PLA2G6, TP73, LRRC45, E2F1, MRPL24, RP11-76N22.1, SLC38A12, HAX1, CCDC71, PPY, AL591704.9, EIF4EBP1, ANKRD16,
DDT, TIMM10, LTAP1, NAA80, CBY3, FBF1, CGREF1, IL22RA1, C2CD4D, EVPLL, MRPL38, RNF208, RFX5, HSF1, CLDN15, FMO7P, RP11-361M4.1, NRSN2, BID, CHST13, TRABD, RELL2, TCTA, CHI3L1, KRT19P6,
RPLP1, PRCC, VPS37D, ABHD14A, RNPEPL1, LRFN3, RP11-739N20.3, WHRN, CORO1B, AMDHD2, ZFP41, SIGMAR1, SLC27A3, TUBG1, TLCD1, TNFSF13, LKAAEAR1, CLTA, PPP1R16A, SNX15, CHRDL2, CCDC107, FAM111B, RP13-279N23.2, HSD17B14,
PLOD3, TOR3A, AC005741.2, EGLN2, YIPF3, ALDH16A1, PMF1, PDAP1, RP11-364B14.3, FOXD2, ILDR2, PRELID1P2, PAQR4, HSPE1P22, ADCK5, PRAMEF4, CTD-2318O12.1, NCAPH2, CRISP3, IGSF8, TAF6, COMTD1, IPO13, MOSPD3, AC078899.4

Transcription factor: MESP2 (mesoderm posterior bHLH transcription factor 2)
